# endometritis

Organism: Caenorhabditis elegans
Source: Alliance of Genome Resources disease annotations
Evidence codes: IEA electronic annotation

An endometrial disease that is characterized by inflammation of the endometrium.

Associated genes (1):
- ced-3 (Cell death protein 3 subunit p17): marker via orthology, IEA based on Casp3 (Rno), Casp6 (Rno), Casp7 (Rno)

Identifier: DOID:1002
Synonyms: endomyometritis
Parent terms: is a pelvic inflammatory disease; is a endometrial disease; is a uterine disease
